Organism: Homo sapiens
Source: Harmonizome dataset Sanger Dependency Map Cancer Cell Line Proteomics
Set type: cell line
Association: gene-cell line associations by differential expression of genes across cell lines
Measurement: protein expression by mass spectrometry

Higher abundance (99):
ABCC1, ACO2, ADCY9, ALDH3A2, ARMC8, BNIP1, C1D, CAMKK2, CEACAM5, CEACAM6, CES1, CES1P1, CETN2, CHCHD6, CHD6, CHP1, CISD2, CLYBL, CNNM4, COX4I1, CPS1, CST3, CXorf38, DHODH, DNAJA3,
EBAG9, ECHS1, EGFR, ENGASE, FAM193B, FH, FLG, GCLC, GM2A, HAX1, HSCB, HSD17B8, HSPA9, KIFC1, LMO7, LOC102724978, LOC105374084, LRCH2, MDH2, MET, MFF, MICAL1, MLPH, MMS19, MRPL1,
MRPL12, MRPL40, MRPL55, NDUFAB1, NME3, NMRK2, OCIAD1, OCIAD2, OR52N2, PAM16, PEX14, PHLDA1, PHLDA2, PPA2, PRIM2, PTCD1, RAB10, RAB27B, RABL6, RBM45, RECQL, RNF214, RPP14, RWDD1, SEMA4B,
SLC12A2, SLC34A2, SLCO4A1, SMIM20, SRXN1, STX18, SUCLG1, SUCLG2, SYTL1, TATDN1, TIMM9, TRABD, TRAP1, TUFM, TXNRD2, UBAC2, UGDH, USE1, VAPA, VDAC2, VN1R110P, XRN2, YBEY, ZNF638

Lower abundance (99):
AASDHPPT ABCF2 ADISSP ARFGAP3 ARHGAP29 ARPP19 BTAF1 C5orf22 CCDC12 CHMP3 CHMP4A CHORDC1 COMMD9 COPA COPB1 COPG2 COQ8B CRYBG1 CTSZ CYFIP1 DFFA DYNC1H1 EIF2B5 EIF3L EIF3M
ENAH F3 FAM107B FAS GDPD1 GEMIN6 GINS4 GPS1 GTF2F2 HAS1 HIF1AN HPF1 HSPBP1 HYPK IFIT3 IGSF3 INTS6 IQGAP2 IWS1 KAT8 KATNA1 KCP KCTD5 KRT13 KTI12
LARP4B LENG9 LOC101928236 LRRC8D LRRK1 METTL3 MIEN1 NCOA6 NELFE NEMF NOTCH4 OSBP PCMT1 PIN1 PLEKHA5 POLB PSMB9 PSMD5 PVOP2 PXMP2 RBM4B RPP25L RPS24 RPS6KA3 SET
SKIC2 SLAIN2 SLC16A1 SNX3 SNX5 SS18 TBCB TFCP2 TIPRL TPRKB TRAFD1 TUBA1C TUBA4B TXLNA TXNDC9 UMPS UPF1 USP24 VPS13C VPS26A WDR70 XPOT ZKSCAN2 ZNF292

Set: NCI-H1573
cell line derived from Non-Small Cell Lung Carcinoma Metastasis (Cell Model Passports, SIDM00749)
Link: https://cellmodelpassports.sanger.ac.uk/passports/SIDM00749
